# PC(15:0/24:0)

Organism: Homo sapiens
Source: Harmonizome dataset HMDB Metabolites of Enzymes
Set type: metabolite
Association: protein-metabolite associations by manual literature curation
Measurement: association by literature curation

Genes (77):
ABCB4, APOA5, ARFGAP1, ATP10A, ATP10B, ATP10D, ATP11A, ATP11B, ATP11C, ATP8A1, ATP8A2, ATP8B1, ATP8B2, ATP8B3, ATP8B4, ATP9A, BDH1, CEPT1, CHKA, CHPT1, CLC, LCAT, LPCAT1, LPCAT2, LPCAT3,
LRAT, LYPLA1, LYPLA2, MOGAT2, PCTP, PCYT1A, PCYT1B, PEBP1, PEBP4, PEMT, PITPNA, PITPNB, PITPNM1, PITPNM2, PITPNM3, PLA2G10, PLA2G12A, PLA2G12B, PLA2G15, PLA2G1B, PLA2G2A, PLA2G2C, PLA2G2D, PLA2G2E, PLA2G2F,
PLA2G3, PLA2G4A, PLA2G4B, PLA2G4C, PLA2G4D, PLA2G4E, PLA2G4F, PLA2G5, PLA2G6, PLB1, PLCD3, PLD1, PLD2, PLD3, PLD4, PLD6, PLSCR1, PLSCR2, PLSCR3, PLSCR4, PLSCR5, PLTP, PNPLA6, PTDSS1, SCGB1A1,
SGMS1, SGMS2

Link: http://www.hmdb.ca/metabolites/HMDB07959
